# xylosylprotein 4-beta-galactosyltransferase activity

Organism: Danio rerio
Source: Gene Ontology annotations
Aspect: molecular function
Evidence codes: IBA biological aspect of ancestor; IEA electronic annotation

Catalysis of the reaction: UDP-galactose + O-beta-D-xylosylprotein = UDP + 4-beta-D-galactosyl-O-beta-D-xylosylprotein.

Genes annotated directly (1):
- b4galt7 (beta-1,4-galactosyltransferase 7): enables, IEA; IBA

Identifier: GO:0046525
Synonyms: UDP-galactose:xylose galactosyltransferase activity
Parent terms: is a UDP-galactosyltransferase activity; is a catalytic activity, acting on a glycoprotein
